Structure: adult brain (part 2 of 2)
Species: Drosophila melanogaster
Database: Alliance of Genome Resources curated wild-type expression
Description: Portion of the adult central nervous system found in the head, consisting of the cerebral and gnathal ganglia (Ito et al., 2014).
Identifier: FBbt:00003624
Parent terms: is a brain; part of adult head; part of adult central nervous system
Child terms with annotated genes: adult brain cell body rind (434); adult DN period neuron (32); adult median bundle (13); Pdf neuron close to calyx (1); Pdf neuron close to tritocerebrum (1); lobula plate tangential neuron (4); LN period neuron (53); dorso-lateral dopaminergic neuron (1); mushroom body dorsal paired medial cell (6); AC thermosensory neuron (3); adult antennal lobe local neuron (18); adult CSD interneuron (2); posterior optic commissure (6); dorsal fusion commissure (2); small field neuron of the central complex (7); large field neuron of the central complex (28); TH negative neuron associated with PAM cluster (1); adult brain neuropil glial cell (34); adult central brain (533); adult dopaminergic neuron of gnathal ganglion (2); adult visual projection neuron (46); adult Kenyon cell (32); adult SMPad1 (female) lineage clone (1); adult CREa1 (female) lineage clone (1); adult SMPad1 (male) lineage clone (2); adult CREa1 (male) lineage clone (1); adult primary visual center (436); adult antennal lobe projection neuron (26); adult antennal lobe tract (7); adult dopaminergic PAM neuron (9); dopaminergic PAL neuron (6); dopaminergic PPM1 neuron (5); dopaminergic PPM2 neuron (5); dopaminergic PPM3 neuron (4); dopaminergic PPL1 neuron (8); dopaminergic PPL2ab neuron (5); dopaminergic PPL2c neuron (3); adult mushroom body anterior paired lateral cell (1); mushroom body calyx arborizing neuron 2 (1); mushroom body medial lobe arborizing neuron 5 (1); superior ellipsoid commissure (1); adult brain surface glial cell (28); neuron of the dorsal anterior lateral group of the protocerebrum (11); adult protocerebral LPP1 Tachykinin neuron (1); adult lateral horn Leucokinin neuron (1); adult fruitless aDT-h neuron (2); adult cerebral ganglion (765); adult serotonergic IP neuron (2); adult serotonergic PLP neuron (4); adult serotonergic SE1 neuron (2); adult serotonergic SE2 neuron (2); adult serotonergic SEM neuron (2); adult serotonergic PMPD neuron (3); adult serotonergic PMPM neuron (3); adult odd neuron of the central brain (1); adult odd neuron of the lobula plate (1); adult antennal mechanosensory and motor center projection neuron (7)
Further genes annotated only to more specific terms: 636

Genes expressed here, continued:
- lncRNA:roX2: (adult stage, RNA in situ) PMID:9038337
- loj: (adult stage, immunohistochemistry) PMID:22554671; (adult stage, immunohistochemistry) PMID:17131401
- lola: (adult stage, immunohistochemistry) PMID:17634136
- Lrp4: (adult stage, in situ reporter) PMID:28606304; (adult stage, immunohistochemistry) PMID:28606304
- Lsd-2: (adult stage, in situ reporter)
- Map205: (adult stage, in situ reporter)
- mbl: (adult stage, in situ reporter) PMID:29565247
- MCU (Mitochondrial calcium uniporter): (adult stage, in situ reporter)
- Mdh2: (adult stage, in situ reporter)
- me31B: (adult stage, immunohistochemistry) PMID:21267420
- Mef2: (adult stage, in situ reporter) PMID:19140035
- Mekk1 (Mekk1): (adult stage, in situ reporter) PMID:29473541
- Men: (adult stage, in situ reporter)
- meng: (adult stage, in situ reporter) PMID:29473541
- Met: (adult stage, in situ reporter) PMID:28522854
- mim: (adult stage, in situ reporter) PMID:36067766
- Mip: (adult stage, immunohistochemistry) PMID:26948873; (adult stage, immunohistochemistry) PMID:20575072; 2 more
- mir-1000: (adult stage, in situ reporter) PMID:25643297
- mir-124: (adult stage, transcript expression) PMID:30670478
- mir-210: (adult stage, transcript expression) PMID:30670478; (adult stage, RT-PCR) PMID:30670478
- mir-263b: (adult stage, in situ reporter) PMID:28564598
- mir-279: (adult stage, in situ reporter) PMID:22305007
- mir-310: (adult stage, in situ reporter) PMID:20615957
- mir-34: (day 3 of adulthood, northern) PMID:22343898; (day 30 of adulthood, northern) PMID:22343898
- mir-bft: (adult stage, in situ reporter) PMID:28564598
- Mmp2: (adult stage, in situ reporter) PMID:22308412
- mnb: (adult stage, immunohistochemistry) PMID:22876196
- Mocs1: (adult stage, RNA in situ) PMID:30606245; (adult stage, in situ reporter) PMID:30606245
- mod(mdg4): (adult stage, in situ reporter)
- Mondo: (adult stage, in situ reporter)
- Ms: (adult stage, immunohistochemistry) PMID:20575072
- msi: (adult stage, in situ reporter) PMID:8043282
- msn: (adult stage, in situ reporter)
- mst (misato): (adult stage, northern) PMID:9520435
- mtgo: (adult stage, in situ reporter)
- mts: (adult stage, in situ reporter); (adult stage, RNA in situ) PMID:1320961
- Mvl: (adult stage, immunohistochemistry) PMID:16651563; (adult stage, in situ reporter) PMID:7621816
- Myb: (adult stage, RNA in situ) PMID:8943042
- nAChRalpha1 (nicotinic Acetylcholine Receptor alpha1): (adult stage, in situ reporter) PMID:29565247
- Nadk1a: (adult stage, in situ reporter) PMID:29473541
- Nadk2 (NAD kinase 2, mitochondrial): (adult stage, in situ reporter) PMID:29565247
- nan: (adult stage, in situ reporter) PMID:19874792
- NAT1: (adult stage, in situ reporter)
- natalisin: (adult stage, immunohistochemistry) PMID:23980168
- Nep1: (adult stage, RT-PCR) PMID:18463098
- Nep2: (adult stage, RT-PCR) PMID:18463098
- Nep3 (Neprilysin 3): (adult stage, RT-PCR) PMID:18463098
- Nep4: (adult stage, RT-PCR) PMID:18463098; (adult stage, western) PMID:19880729
- Nep5: (adult stage, RT-PCR) PMID:18463098
- Nf1: (adult stage, immunohistochemistry) PMID:21949657
- ninaB: (adult stage, RNA in situ) PMID:17344064; (adult stage, in situ reporter) PMID:17344064
- ninaD (neither inactivation nor afterpotential D): (adult stage, RNA in situ) PMID:17344064; (adult stage, in situ reporter) PMID:17344064
- NKAIN: (adult stage, RNA in situ) PMID:17606467
- NKCC: (adult stage, in situ reporter) PMID:29565247
- Nmdar1: (adult stage, immunohistochemistry) PMID:17982450; (adult stage, immunohistochemistry) PMID:22323813; 1 more
- Nmdar2 (NMDA receptor 2): (adult stage, immunohistochemistry) PMID:17982450; (adult stage, immunohistochemistry) PMID:22323813; 1 more
- nmo: (adult stage, in situ reporter) PMID:29473541
- nocte: (adult stage, in situ reporter) PMID:19874792
- nompC: (adult stage, in situ reporter) PMID:34758309
- nonA: (adult stage, in situ reporter)
- norpA: (adult stage, northern) PMID:2457447; (adult stage, northern) PMID:7540168; 1 more
- NPF: (adult stage, immunohistochemistry) PMID:21826659; (adult stage, in situ reporter) PMID:34934925; 4 more
- Nplp1: (adult stage, immunohistochemistry) PMID:20575072
- Nrg: (adult stage, immunohistochemistry) PMID:21389050
- nrv1: (adult stage, immunohistochemistry) PMID:20336468; (adult stage, in situ reporter) PMID:10452950
- nrv2: (adult stage, in situ reporter) PMID:10452950; (adult stage, protein expression) PMID:9648860
- nrv3: (adult stage, immunohistochemistry) PMID:20336468
- Nrx-1: (adult stage, immunohistochemistry) PMID:17498701; (adult stage, immunohistochemistry) PMID:23352167
- nsl1: (adult stage, in situ reporter)
- NT1: (adult stage, RNA in situ) PMID:19018662
- Oamb: (adult stage, in situ reporter) PMID:25728694; (adult stage, in situ reporter) PMID:25262493; 4 more
- Oatp58Dc: (adult stage, immunohistochemistry) PMID:23804204
- oc (ocelliless): (pupal stage, in situ reporter) PMID:8575625
- Oct-TyrR: (adult stage, in situ reporter) PMID:25743690; (adult stage, RT-PCR) PMID:25743690
- Octbeta1R: (adult stage, RT-PCR) PMID:25743690; (adult stage, in situ reporter) PMID:32937130
- Octbeta2R: (adult stage, RT-PCR) PMID:25743690
- Octbeta3R: (adult stage, in situ reporter) PMID:32060912; (adult stage, RT-PCR) PMID:25743690
- orb2: (adult stage, in situ reporter); (adult stage, RNA in situ) PMID:17965711; 2 more
- Orc3: (adult stage, western) PMID:10402192; (adult stage, RNA in situ) PMID:10402192
- Orco: (adult stage, in situ reporter) PMID:22323813
- Orcokinin: (adult stage, in situ reporter) PMID:25600008
- Ork1 (Open rectifier K[+] channel 1): (adult stage, northern) PMID:8917578
- ort: (adult stage, RT-PCR) PMID:18632929
- p24-1: (adult stage, immunohistochemistry) PMID:22554671
- p24-2: (adult stage, immunohistochemistry) PMID:22554671
- pain: (adult stage, in situ reporter) PMID:22073144; (adult stage, RT-PCR) PMID:22073144
- Pal1: (adult stage, immunohistochemistry) PMID:15198673
- Pal2: (adult stage, immunohistochemistry) PMID:15198673
- PAN3: (adult stage, in situ reporter) PMID:29473541
- para: (adult stage, RNA in situ) PMID:8387373
- Pask: (adult stage, in situ reporter) PMID:29473541
- Pat1: (adult stage, in situ reporter)
- path: (adult stage, in situ reporter) PMID:22308412; (adult stage, in situ reporter)
- Patsas: (adult stage, RT-PCR) PMID:18719403
- Pax: (adult stage, in situ reporter)
- Pdfr: (adult stage, immunohistochemistry) PMID:16242402; (adult stage, in situ reporter) PMID:20394051; 1 more
- Pdp1 (PAR-domain protein 1): (adult stage, microarray) PMID:16938865
- per: (adult stage, RNA in situ) PMID:9674431; (adult stage, in situ reporter) PMID:19874792; 4 more
- Pgant9: (adult stage, in situ reporter)
- pHCl-2: (adult stage, RNA in situ) PMID:12390512
- Phm (Peptidylglycine-alpha-hydroxylating monooxygenase): (adult stage, immunohistochemistry) PMID:16870731; (adult stage, in situ reporter) PMID:19757495
- Pi3K68D: (adult stage, in situ reporter) PMID:29473541; (adult stage, in situ reporter) PMID:29565247
- PICK1: (adult stage, immunohistochemistry) PMID:19757495
- pip: (adult stage, in situ reporter)
- piwi: (adult stage, in situ reporter)
- Pka-C1: (adult stage, RNA in situ) PMID:8352940; (adult stage, in situ reporter)
- Pkc53E: (adult stage, in situ reporter) PMID:29473541; (adult stage, northern) PMID:2720775
- Pkc98E: (adult stage, northern) PMID:2720775
- Pkcdelta: (adult stage, in situ reporter) PMID:29473541
- PKD: (adult stage, in situ reporter) PMID:29473541
- Plc21C (Phospholipase C at 21C): (adult stage, RNA in situ) PMID:2061323
- ple: (adult stage, RT-PCR) PMID:7929381; (adult stage, immunohistochemistry) PMID:21165178; 6 more
- plum: (prepupal stage P3, immunohistochemistry) PMID:23664613; (prepupal stage P1, immunohistochemistry) PMID:23664613; 2 more
- PMCA: (adult stage, in situ reporter)
- Pp2A-29B: (adult stage, RNA in situ) PMID:1320961
- PpD3: (adult stage, in situ reporter)
- ppk: (adult stage, in situ reporter) PMID:19249272; (adult stage, in situ reporter) PMID:19249273
- Proc: (adult stage, immunohistochemistry) PMID:21165976
- pros: (adult stage, in situ reporter)
- Psc: (pupal stage P6, RNA in situ) PMID:7687213
- Psi (P-element somatic inhibitor): (adult stage, immunohistochemistry) PMID:27114556
- ptc: (adult stage, in situ reporter) PMID:27229474; (adult stage, immunohistochemistry) PMID:19635474
- Ptp10D: (adult stage, immunohistochemistry) PMID:17442824
- Ptp69D (Protein tyrosine phosphatase 69D): (adult stage, in situ reporter)
- Ptpmeg2: (adult stage, in situ reporter)
- pug: (adult stage, in situ reporter)
- Pvr: (adult stage, in situ reporter) PMID:29473541
- Pxn: (adult stage, in situ reporter) PMID:29565247
- PyK (Pyruvate kinase): (adult stage, immunohistochemistry) PMID:29477608
- Rab1: (adult stage, in situ reporter) PMID:22000105; (adult stage, in situ reporter)
- Rab10: (adult stage, in situ reporter) PMID:22000105
- Rab11: (adult stage, in situ reporter); (adult stage, in situ reporter) PMID:22000105
- Rab14: (adult stage, in situ reporter) PMID:22000105
- Rab18: (adult stage, in situ reporter) PMID:22000105
- Rab19: (adult stage, in situ reporter) PMID:22000105
- Rab2: (adult stage, in situ reporter) PMID:22000105
- Rab21: (adult stage, in situ reporter) PMID:22000105
- Rab23: (adult stage, in situ reporter) PMID:22000105
- Rab26: (adult stage, in situ reporter) PMID:22000105
- Rab27: (adult stage, in situ reporter) PMID:22000105
- Rab3: (adult stage, in situ reporter) PMID:22000105; (adult stage, northern) PMID:8229205
- Rab30: (adult stage, in situ reporter) PMID:22844416
- Rab32 (Rab32): (adult stage, in situ reporter) PMID:22000105
- Rab35: (adult stage, in situ reporter) PMID:22000105
- Rab39 (Rab39): (adult stage, in situ reporter) PMID:22000105
- Rab4: (adult stage, in situ reporter) PMID:22000105
- Rab5 (Rab5): (adult stage, in situ reporter) PMID:22000105
- Rab6: (adult stage, in situ reporter) PMID:22000105
- Rab7: (adult stage, in situ reporter) PMID:22000105
- Rab8: (adult stage, in situ reporter) PMID:22000105
- Rab9: (adult stage, in situ reporter) PMID:22000105
- RabX1: (adult stage, in situ reporter) PMID:22000105
- RabX4: (adult stage, in situ reporter) PMID:22000105
- RabX6: (adult stage, in situ reporter) PMID:22844416
- Rac1: (adult stage, immunohistochemistry) PMID:20178749
- Rap1: (adult stage, transcript expression) PMID:3097510
- Ras64B: (adult stage, transcript expression) PMID:3097510; (adult stage, in situ reporter) PMID:21949657
- Ras85D: (adult stage, transcript expression) PMID:3097510
- Rbfox1: (adult stage, immunohistochemistry) PMID:26876166
- Rbp9: (adult stage, western) PMID:7680064
- Rcd-1r: (adult stage, in situ reporter) PMID:26762251
- Rdl (Resistant to dieldrin): (adult stage, in situ reporter) PMID:29691331
- repo (reversed polarity): (adult stage, in situ reporter)
- Rfx: (P-stage, immunohistochemistry) PMID:11335126
- rg: (adult stage, immunohistochemistry) PMID:23100440
- Rh7 (Rhodopsin 7): (adult stage, RT-PCR) PMID:28840790
- RhoGAP100F: (adult stage, RNA in situ) PMID:20176924
- RnpS1: (adult stage, in situ reporter)
- robo1: (adult stage, immunohistochemistry) PMID:18215236
- Rtnl1: (adult stage, in situ reporter)
- rudhira: (adult stage, in situ reporter)
- rut: (adult stage, in situ reporter) PMID:1382471; (adult stage, transcript expression) PMID:1382471; 1 more
- RyR: (adult stage, transcript expression) PMID:1338312
- S6k: (adult stage, in situ reporter)
- Sap47: (adult stage, immunohistochemistry) PMID:15117418
- sax: (adult stage, in situ reporter) PMID:29565247
- Scp2: (adult stage, RNA in situ) PMID:9443378
- scra: (adult stage, in situ reporter)
- scrib: (adult stage, RNA in situ) PMID:12930751; (adult stage, immunohistochemistry) PMID:12930751
- sd: (adult stage, in situ reporter)
- Sdc: (adult stage, in situ reporter)
- sei: (adult stage, in situ reporter) PMID:31393878
- Sema1a: (adult stage, in situ reporter) PMID:24991960; (adult stage, in situ reporter)
- Septin1: (adult stage, in situ reporter)
- Septin4: (adult stage, RNA in situ) PMID:18028112
- SerT: (adult stage, in situ reporter) PMID:29321732
- sgg: (adult stage, in situ reporter)
- Sh3beta: (adult stage, in situ reporter)
- shi: (adult stage, transcript expression) PMID:1478960
- shot: (adult stage, in situ reporter) PMID:24766812; (adult stage, in situ reporter)
- SIFa: (adult stage, in situ reporter) PMID:20575072; (adult stage, immunohistochemistry) PMID:21165976; 1 more
- SIFaR: (adult stage, in situ reporter) PMID:29565247
- Sik2: (adult stage, in situ reporter) PMID:25702579
- siz (schizo): (adult stage, in situ reporter)
- SK (small conductance calcium-activated potassium channel): (adult stage, immunohistochemistry) PMID:21957252
- SLC5A11: (adult stage, in situ reporter) PMID:27397890
- slo: (adult stage, immunohistochemistry) PMID:22532808
- smal: (adult stage, in situ reporter) PMID:29473541
- Snap25: (adult stage, northern) PMID:8226991
- sNPF: (adult stage, in situ reporter) PMID:21165976; (adult stage, in situ reporter) PMID:20575072; 5 more
- speck: (adult stage, immunohistochemistry) PMID:32955431
- spi: (adult stage, in situ reporter)
- spin (spinster): (adult stage, in situ reporter) PMID:29565247
- Spn: (adult stage, in situ reporter)
- SPR: (adult stage, immunohistochemistry) PMID:18066048
- Sps1: (pupal stage, RNA in situ) PMID:10444382
- Src64B: (adult stage, in situ reporter)
- Srrm1: (adult stage, in situ reporter) PMID:28801530
- stai: (adult stage, in situ reporter)
- stan: (adult stage, in situ reporter) PMID:29565247
- Stat92E: (adult stage, immunohistochemistry) PMID:21518857
- stj: (adult stage, in situ reporter) PMID:18391075
- Strn-Mlck: (adult stage, in situ reporter) PMID:29473541
- Su(H): (adult stage, immunohistochemistry) PMID:19863271
- sws: (adult stage, immunohistochemistry) PMID:18945896; (adult stage, immunohistochemistry) PMID:15772346
- Syt1: (adult stage, RNA in situ) PMID:8229205
- Syx1A: (adult stage, immunohistochemistry) PMID:8978057; (adult stage, in situ reporter)
- t: (adult stage, immunohistochemistry) PMID:21571070
- Tab2: (adult stage, in situ reporter) PMID:20223202; (adult stage, in situ reporter) PMID:8953046
- tara (taranis): (adult stage, in situ reporter) PMID:24991960
- Targ2: (adult stage, in situ reporter) PMID:29565247
- tau: (adult stage, in situ reporter)
- Tbh: (adult stage, immunohistochemistry) PMID:23284851; (adult stage, in situ reporter) PMID:23284851
- TBPH: (adult stage, immunohistochemistry) PMID:23307927; (adult stage, immunohistochemistry) PMID:19379745
- Tdc2: (adult stage, in situ reporter) PMID:23055498; (adult stage, in situ reporter) PMID:21165976; 3 more
- Ten-m: (adult stage, in situ reporter)
- teq: (adult stage, immunohistochemistry) PMID:22323813
- TfAP-2: (adult stage, immunohistochemistry) PMID:24142897
- tim: (adult stage, microarray) PMID:16938865; (adult stage, in situ reporter) PMID:22323813; 3 more
- tj: (adult stage, in situ reporter) PMID:30248087
- Tk: (adult stage, immunohistochemistry) PMID:10801863; (adult stage, immunohistochemistry) PMID:21165976; 2 more
- Tm1: (adult stage, in situ reporter)
- Tmem63 (Transmembrane protein 63): (adult stage, in situ reporter) PMID:38388853
- Tob: (adult stage, immunohistochemistry) PMID:24523662
- Toll-6: (adult stage, in situ reporter) PMID:12445387; (adult stage, in situ reporter) PMID:18809674
- Trhn: (adult stage, in situ reporter) PMID:27936023; (adult stage, in situ reporter) PMID:24239353
- trio: (adult stage, immunohistochemistry) PMID:10798397
- trol: (adult stage, in situ reporter)
- TrpA1: (adult stage, in situ reporter) PMID:21510718
- trsn: (adult stage, immunohistochemistry) PMID:17275950
- Trxr1: (adult stage, in situ reporter) PMID:29565247; (adult stage, in situ reporter)
- Tsf2: (adult stage, in situ reporter)
- Tudor-SN: (adult stage, in situ reporter)
- tup: (adult stage, in situ reporter) PMID:36546531
- Tusp: (adult stage, in situ reporter) PMID:27888110
- twf (twinfilin): (adult stage, immunohistochemistry) PMID:20410372
- TyrR (Tyramine receptor): (adult stage, RT-PCR) PMID:25743690
- TyrRII: (adult stage, RT-PCR) PMID:25743690
- Uba5: (adult stage, in situ reporter) PMID:38079206
- Ube3a: (adult stage, in situ reporter) PMID:18701717
- UGP: (adult stage, in situ reporter)
- Unc-115a: (adult stage, in situ reporter)
- Unc-115b: (adult stage, in situ reporter)
- upd1: (adult stage, in situ reporter) PMID:22305007; (adult stage, immunohistochemistry) PMID:21518857
- vari: (adult stage, immunohistochemistry) PMID:18847477
- VGAT: (adult stage, in situ reporter) PMID:20435823
- VGlut: (adult stage, in situ reporter) PMID:30653496; (adult stage, in situ reporter) PMID:22323813
- Vha55: (adult stage, immunohistochemistry) PMID:15607501
- VhaSFD: (adult stage, immunohistochemistry) PMID:15607501
- Vmat: (adult stage, immunohistochemistry) PMID:21985068
- vri: (adult stage, microarray) PMID:16938865
- wake (wide awake): (adult stage, in situ reporter) PMID:24631345
- wal: (adult stage, in situ reporter)
- wnd: (adult stage, in situ reporter) PMID:29473541
- wts: (adult stage, in situ reporter) PMID:29473541
- z: (adult stage, northern) PMID:2853686
- zip: (adult stage, in situ reporter) PMID:29565247; (adult stage, in situ reporter)
